Organism: Rattus norvegicus
Source: Alliance of Genome Resources disease annotations
Evidence codes: IEA electronic annotation

Associated genes (2):
- Slc5a2 (solute carrier family 5 member 2): implicated via orthology, IEA based on SLC5A2 (Hsa)
- Hnrnpf (heterogeneous nuclear ribonucleoprotein F): implicated via orthology, IEA based on Hnrnpf (Mmu)

Further genes annotated to more specific terms (1):
Slc16a12

Disease: renal glycosuria
A renal tubular transport disease characterized by decreased renal tubular resorption of glucose from the urine in the absence of hyperglycemia and other signs of tubular dysfunction.
Identifier: DOID:9432
Synonyms: GLYS; GLYS1; renal diabetes; renal glucosuria
Parent terms: is a renal tubular transport disease; is a Glycosuria
Child terms with annotated genes: cataract 47 (1); familial renal glucosuria (1)
